Organism: Drosophila melanogaster
Source: Alliance of Genome Resources disease annotations

Associated genes (1):
- sif (still life): implicated, CEA (P{TRiP.JF01795}unspecified) PMID:30290152; CEA (P{TRiP.HMJ23517}unspecified) PMID:30290152

Disease: cataract 48
A cataract that has material basis in homozygous mutation in the DNMBP gene on chromosome 10q24 and is characterized by infantile or early-childhood cataracts and visual impairment.
Identifier: DOID:0070354
Synonyms: CTRCT48; DNMBP-RELATED CONDITION
Parent terms: is a autosomal recessive disease; is a cataract
